microRNA set: cortical actin cytoskeleton (GO:0030864)
Species: Homo sapiens
Database: miEAA, GO Annotations indirect mature

microRNAs (759):
hsa-miR-6799-5p, hsa-miR-7155-3p, hsa-miR-6728-3p, hsa-miR-1292-5p, hsa-miR-548ak, hsa-miR-4740-5p, hsa-miR-19b-3p, hsa-miR-4436b-5p, hsa-miR-3202, hsa-let-7b-3p, hsa-miR-519c-3p, hsa-miR-6875-3p, hsa-miR-1306-5p, hsa-miR-339-5p, hsa-miR-6887-5p, hsa-miR-1205, hsa-miR-4764-5p, hsa-miR-6754-3p, hsa-miR-200a-3p, hsa-miR-548g-5p, hsa-miR-4709-5p, hsa-miR-297, hsa-miR-219a-5p, hsa-miR-6795-5p, hsa-miR-374b-5p,
hsa-miR-506-3p, hsa-miR-887-5p, hsa-miR-4284, hsa-miR-6504-5p, hsa-miR-32-5p, hsa-miR-6782-3p, hsa-miR-30c-5p, hsa-miR-4529-5p, hsa-miR-211-5p, hsa-miR-6513-5p, hsa-miR-4649-3p, hsa-miR-450a-1-3p, hsa-miR-3925-3p, hsa-miR-4662a-5p, hsa-miR-4441, hsa-miR-107, hsa-miR-30c-1-3p, hsa-miR-6729-3p, hsa-miR-4745-3p, hsa-miR-4789-5p, hsa-miR-519b-3p, hsa-miR-548aq-5p, hsa-miR-4507, hsa-miR-18a-3p, hsa-miR-3667-3p,
hsa-miR-2861, hsa-miR-6769a-5p, hsa-miR-6130, hsa-miR-6731-5p, hsa-miR-3187-3p, hsa-miR-559, hsa-miR-3622b-3p, hsa-miR-4295, hsa-miR-150-5p, hsa-miR-449c-5p, hsa-miR-6089, hsa-miR-1294, hsa-miR-192-5p, hsa-miR-548ac, hsa-miR-4784, hsa-miR-361-3p, hsa-miR-130a-3p, hsa-miR-4324, hsa-miR-4434, hsa-miR-6840-3p, hsa-miR-3622a-3p, hsa-miR-6882-3p, hsa-miR-3074-3p, hsa-miR-6808-5p, hsa-miR-4286,
hsa-miR-372-5p, hsa-miR-3119, hsa-miR-6732-5p, hsa-miR-1-5p, hsa-miR-4731-5p, hsa-miR-3184-3p, hsa-miR-6132, hsa-miR-3622b-5p, hsa-miR-486-3p, hsa-miR-4287, hsa-miR-424-5p, hsa-miR-4645-3p, hsa-miR-1180-5p, hsa-miR-449a, hsa-miR-1245a, hsa-miR-587, hsa-miR-4769-3p, hsa-miR-4433a-5p, hsa-miR-9-3p, hsa-miR-4695-5p, hsa-miR-4446-3p, hsa-miR-1265, hsa-miR-4766-5p, hsa-miR-519d-3p, hsa-miR-3194-3p,
hsa-miR-5590-3p, hsa-miR-15a-5p, hsa-miR-5586-5p, hsa-miR-4747-3p, hsa-miR-216b-3p, hsa-miR-4756-5p, hsa-miR-877-3p, hsa-miR-6887-3p, hsa-miR-3117-3p, hsa-miR-4731-3p, hsa-miR-6780a-5p, hsa-miR-4729, hsa-miR-214-5p, hsa-miR-101-3p, hsa-miR-6509-3p, hsa-miR-6737-3p, hsa-miR-6733-5p, hsa-miR-6073, hsa-miR-1343-3p, hsa-miR-4646-5p, hsa-miR-371b-5p, hsa-miR-4267, hsa-miR-2392, hsa-miR-190a-3p, hsa-let-7f-1-3p,
hsa-miR-6843-3p, hsa-miR-1587, hsa-miR-548z, hsa-miR-26b-5p, hsa-miR-3689d, hsa-miR-1910-3p, hsa-miR-615-3p, hsa-miR-1286, hsa-miR-1914-5p, hsa-miR-485-5p, hsa-miR-548ah-3p, hsa-miR-505-3p, hsa-miR-762, hsa-miR-940, hsa-miR-4638-5p, hsa-miR-4801, hsa-miR-214-3p, hsa-miR-495-3p, hsa-miR-505-5p, hsa-miR-4659a-5p, hsa-miR-6769b-3p, hsa-miR-744-3p, hsa-miR-4418, hsa-miR-195-5p, hsa-let-7e-5p,
hsa-miR-367-3p, hsa-miR-7112-5p, hsa-miR-519d-5p, hsa-miR-149-3p, hsa-miR-122-3p, hsa-miR-548w, hsa-miR-204-5p, hsa-miR-1912-3p, hsa-miR-6077, hsa-miR-129-5p, hsa-miR-4685-3p, hsa-miR-6811-3p, hsa-miR-103a-3p, hsa-miR-3940-5p, hsa-miR-6769b-5p, hsa-miR-646, hsa-miR-497-5p, hsa-miR-6833-3p, hsa-miR-6834-5p, hsa-miR-425-5p, hsa-miR-1321, hsa-miR-650, hsa-miR-128-3p, hsa-miR-1909-3p, hsa-miR-125b-5p,
hsa-miR-6817-3p, hsa-miR-1324, hsa-miR-483-3p, hsa-miR-4681, hsa-miR-125a-3p, hsa-miR-8054, hsa-miR-182-3p, hsa-miR-340-3p, hsa-miR-3150b-3p, hsa-miR-4512, hsa-miR-3126-5p, hsa-miR-3178, hsa-miR-6892-5p, hsa-miR-185-5p, hsa-miR-4773, hsa-miR-4722-5p, hsa-miR-6516-5p, hsa-miR-196a-5p, hsa-miR-1178-3p, hsa-miR-6779-5p, hsa-miR-2276-5p, hsa-miR-4765, hsa-miR-652-3p, hsa-miR-9-5p, hsa-miR-6852-5p,
hsa-miR-5571-5p, hsa-miR-5194, hsa-miR-2355-5p, hsa-miR-4776-3p, hsa-miR-147a, hsa-miR-4714-3p, hsa-miR-1323, hsa-miR-6860, hsa-miR-8079, hsa-miR-6894-5p, hsa-miR-1244, hsa-miR-3921, hsa-miR-1273h-3p, hsa-miR-8080, hsa-miR-449b-3p, hsa-miR-6127, hsa-miR-7152-5p, hsa-miR-4268, hsa-miR-589-3p, hsa-let-7c-5p, hsa-miR-6788-5p, hsa-miR-3166, hsa-miR-204-3p, hsa-miR-2278, hsa-miR-15b-5p,
hsa-miR-4279, hsa-miR-3184-5p, hsa-miR-8074, hsa-miR-1233-3p, hsa-miR-182-5p, hsa-miR-3136-3p, hsa-miR-1537-5p, hsa-miR-6842-3p, hsa-miR-605-5p, hsa-miR-4782-3p, hsa-miR-5582-3p, hsa-miR-197-3p, hsa-miR-5683, hsa-miR-6783-3p, hsa-miR-6839-3p, hsa-miR-5690, hsa-miR-96-5p, hsa-miR-4688, hsa-miR-5189-5p, hsa-miR-3649, hsa-miR-429, hsa-miR-548aj-3p, hsa-miR-30c-2-3p, hsa-miR-4668-5p, hsa-miR-3620-5p,
hsa-miR-6811-5p, hsa-miR-4445-5p, hsa-miR-7856-5p, hsa-miR-138-5p, hsa-miR-4446-5p, hsa-miR-20b-5p, hsa-miR-6794-3p, hsa-miR-3074-5p, hsa-miR-155-5p, hsa-miR-567, hsa-miR-484, hsa-miR-301a-3p, hsa-let-7d-5p, hsa-miR-935, hsa-miR-3714, hsa-miR-30a-5p, hsa-miR-2115-5p, hsa-miR-1185-2-3p, hsa-miR-7-5p, hsa-miR-939-5p, hsa-miR-6790-3p, hsa-miR-1226-3p, hsa-miR-3169, hsa-miR-149-5p, hsa-miR-30d-5p,
hsa-miR-7854-3p, hsa-miR-6826-3p, hsa-miR-4741, hsa-miR-218-5p, hsa-miR-6792-3p, hsa-miR-6888-5p, hsa-miR-4282, hsa-miR-548l, hsa-miR-31-5p, hsa-miR-3064-5p, hsa-miR-383-3p, hsa-miR-6829-5p, hsa-miR-7106-5p, hsa-miR-3663-5p, hsa-miR-3617-5p, hsa-miR-29b-3p, hsa-miR-1277-5p, hsa-miR-3157-5p, hsa-miR-625-5p, hsa-miR-409-3p, hsa-miR-3929, hsa-miR-375-3p, hsa-miR-5001-5p, hsa-miR-4691-3p, hsa-miR-374c-5p,
hsa-miR-548ab, hsa-miR-6756-5p, hsa-miR-936, hsa-miR-148b-3p, hsa-miR-6766-5p, hsa-miR-193a-3p, hsa-miR-3165, hsa-miR-362-3p, hsa-miR-6756-3p, hsa-miR-301a-5p, hsa-let-7a-5p, hsa-miR-548ap-5p, hsa-miR-6873-3p, hsa-miR-1281, hsa-miR-527, hsa-miR-548an, hsa-miR-578, hsa-miR-4306, hsa-miR-6738-5p, hsa-miR-4448, hsa-miR-3140-5p, hsa-miR-208b-5p, hsa-miR-6758-3p, hsa-miR-644a, hsa-miR-769-5p,
hsa-miR-25-3p, hsa-miR-4328, hsa-miR-3121-3p, hsa-miR-27b-5p, hsa-miR-4483, hsa-miR-3135b, hsa-miR-548f-5p, hsa-miR-548aq-3p, hsa-miR-548ay-5p, hsa-miR-761, hsa-miR-301b-3p, hsa-miR-548az-5p, hsa-miR-4786-3p, hsa-miR-5590-5p, hsa-miR-3605-5p, hsa-miR-1247-3p, hsa-miR-29b-2-5p, hsa-miR-4531, hsa-miR-6848-3p, hsa-miR-5008-3p, hsa-miR-548d-5p, hsa-miR-616-5p, hsa-miR-921, hsa-miR-4458, hsa-miR-208a-5p,
hsa-miR-548bb-5p, hsa-miR-663a, hsa-miR-548au-5p, hsa-miR-4530, hsa-miR-5196-5p, hsa-miR-4675, hsa-miR-1185-1-3p, hsa-miR-421, hsa-miR-4253, hsa-miR-6768-3p, hsa-miR-548y, hsa-miR-3918, hsa-miR-196b-5p, hsa-miR-6513-3p, hsa-miR-7150, hsa-miR-3689b-3p, hsa-miR-618, hsa-miR-7977, hsa-miR-4316, hsa-miR-4516, hsa-miR-98-5p, hsa-miR-6883-5p, hsa-miR-103b, hsa-miR-7162-3p, hsa-miR-34c-5p,
hsa-miR-5008-5p, hsa-miR-3175, hsa-miR-6873-5p, hsa-miR-222-3p, hsa-miR-4433b-5p, hsa-miR-3148, hsa-miR-4723-3p, hsa-miR-4303, hsa-miR-6777-3p, hsa-miR-4496, hsa-miR-6131, hsa-miR-1207-5p, hsa-miR-1295b-5p, hsa-miR-423-5p, hsa-miR-1197, hsa-miR-320a-3p, hsa-miR-548x-5p, hsa-miR-873-5p, hsa-miR-4477a, hsa-miR-4785, hsa-miR-548s, hsa-miR-377-5p, hsa-miR-5190, hsa-miR-6511b-3p, hsa-miR-6805-3p,
hsa-let-7b-5p, hsa-miR-26a-5p, hsa-miR-641, hsa-miR-200c-3p, hsa-miR-1245b-3p, hsa-miR-6510-5p, hsa-miR-6511a-5p, hsa-miR-93-5p, hsa-miR-15a-3p, hsa-miR-6772-3p, hsa-miR-194-5p, hsa-miR-451b, hsa-miR-301b-5p, hsa-miR-1226-5p, hsa-miR-4450, hsa-miR-4739, hsa-miR-125a-5p, hsa-miR-542-3p, hsa-miR-890, hsa-miR-6832-3p, hsa-miR-4676-5p, hsa-miR-1285-3p, hsa-miR-363-3p, hsa-miR-3183, hsa-miR-548t-5p,
hsa-miR-4763-3p, hsa-miR-6836-5p, hsa-let-7a-2-3p, hsa-miR-4733-5p, hsa-miR-6774-5p, hsa-miR-203a-3p, hsa-miR-6818-5p, hsa-miR-6817-5p, hsa-miR-6083, hsa-miR-4656, hsa-miR-146a-3p, hsa-miR-23a-5p, hsa-miR-153-5p, hsa-miR-6753-5p, hsa-miR-200b-3p, hsa-miR-6739-5p, hsa-miR-412-3p, hsa-miR-224-5p, hsa-miR-23b-5p, hsa-miR-558, hsa-miR-3689a-3p, hsa-miR-6851-5p, hsa-miR-5006-5p, hsa-miR-6742-3p, hsa-miR-32-3p,
hsa-miR-767-3p, hsa-let-7a-3p, hsa-miR-130b-3p, hsa-miR-3192-5p, hsa-miR-508-3p, hsa-miR-2909, hsa-miR-660-3p, hsa-miR-576-3p, hsa-miR-30e-5p, hsa-miR-331-3p, hsa-miR-24-3p, hsa-miR-3127-3p, hsa-miR-4482-3p, hsa-miR-548b-5p, hsa-miR-454-3p, hsa-miR-548a-5p, hsa-miR-5787, hsa-miR-6133, hsa-miR-4689, hsa-miR-6809-5p, hsa-miR-6858-5p, hsa-miR-548i, hsa-miR-6511b-5p, hsa-miR-7847-3p, hsa-miR-6740-3p,
hsa-miR-6892-3p, hsa-miR-4661-5p, hsa-miR-642a-5p, hsa-miR-335-5p, hsa-miR-338-3p, hsa-miR-4533, hsa-miR-575, hsa-miR-548av-5p, hsa-miR-324-3p, hsa-miR-4768-5p, hsa-let-7i-5p, hsa-miR-7159-3p, hsa-miR-7160-5p, hsa-miR-6838-5p, hsa-let-7g-3p, hsa-miR-329-3p, hsa-miR-4671-3p, hsa-miR-1301-3p, hsa-miR-548c-3p, hsa-miR-4701-5p, hsa-miR-4477b, hsa-miR-4644, hsa-miR-4528, hsa-miR-19a-3p, hsa-miR-6734-5p,
hsa-miR-8059, hsa-miR-4290, hsa-miR-200c-5p, hsa-miR-548bb-3p, hsa-miR-6727-3p, hsa-miR-3911, hsa-miR-1273h-5p, hsa-miR-6828-5p, hsa-miR-3187-5p, hsa-miR-324-5p, hsa-miR-7852-3p, hsa-miR-18a-5p, hsa-miR-6832-5p, hsa-miR-6748-5p, hsa-miR-106b-5p, hsa-miR-1-3p, hsa-miR-4659b-5p, hsa-miR-20a-5p, hsa-miR-4653-5p, hsa-miR-1972, hsa-miR-6795-3p, hsa-miR-8065, hsa-miR-590-3p, hsa-miR-1293, hsa-miR-548ar-5p,
hsa-let-7f-5p, hsa-miR-93-3p, hsa-miR-548ae-3p, hsa-miR-603, hsa-miR-642a-3p, hsa-miR-519a-3p, hsa-miR-132-3p, hsa-miR-888-5p, hsa-miR-5688, hsa-miR-4707-3p, hsa-miR-6072, hsa-miR-3679-3p, hsa-miR-5691, hsa-miR-3153, hsa-miR-16-5p, hsa-miR-3619-5p, hsa-miR-34b-5p, hsa-miR-5186, hsa-miR-4684-3p, hsa-miR-106a-3p, hsa-miR-4471, hsa-miR-584-3p, hsa-miR-6862-5p, hsa-miR-1225-3p, hsa-miR-193b-3p,
hsa-miR-642b-3p, hsa-miR-509-3-5p, hsa-miR-6740-5p, hsa-miR-4802-3p, hsa-miR-22-3p, hsa-miR-3666, hsa-miR-8062, hsa-miR-127-3p, hsa-miR-3936, hsa-miR-6506-5p, hsa-miR-6895-3p, hsa-miR-4457, hsa-miR-1976, hsa-miR-3924, hsa-miR-4753-3p, hsa-miR-1251-3p, hsa-miR-5703, hsa-miR-6721-5p, hsa-miR-34a-5p, hsa-miR-3925-5p, hsa-miR-4691-5p, hsa-miR-6745, hsa-miR-612, hsa-miR-215-5p, hsa-miR-6823-5p,
hsa-miR-6511a-3p, hsa-miR-7110-3p, hsa-miR-654-3p, hsa-miR-373-5p, hsa-miR-4498, hsa-miR-526b-3p, hsa-miR-6766-3p, hsa-miR-6884-5p, hsa-miR-4797-5p, hsa-miR-655-3p, hsa-miR-6749-3p, hsa-miR-455-3p, hsa-miR-765, hsa-miR-588, hsa-miR-98-3p, hsa-miR-423-3p, hsa-miR-4747-5p, hsa-miR-4646-3p, hsa-miR-4722-3p, hsa-miR-4728-5p, hsa-miR-877-5p, hsa-miR-199a-5p, hsa-miR-6875-5p, hsa-miR-378a-5p, hsa-miR-30b-3p,
hsa-miR-302d-5p, hsa-miR-548am-3p, hsa-miR-619-5p, hsa-miR-539-5p, hsa-miR-744-5p, hsa-miR-17-5p, hsa-miR-6821-3p, hsa-miR-1914-3p, hsa-miR-4320, hsa-miR-548ad-3p, hsa-miR-548ad-5p, hsa-miR-8085, hsa-miR-302b-5p, hsa-miR-6086, hsa-miR-4736, hsa-miR-6755-3p, hsa-miR-363-5p, hsa-miR-6722-3p, hsa-miR-338-5p, hsa-miR-548j-3p, hsa-miR-374a-5p, hsa-miR-509-5p, hsa-miR-4778-3p, hsa-miR-4787-5p, hsa-miR-145-5p,
hsa-miR-4435, hsa-miR-4750-3p, hsa-miR-6886-3p, hsa-miR-4710, hsa-miR-548o-5p, hsa-miR-30b-5p, hsa-miR-1266-3p, hsa-miR-183-5p, hsa-miR-92a-3p, hsa-miR-4505, hsa-let-7g-5p, hsa-miR-3122, hsa-miR-548j-5p, hsa-miR-221-3p, hsa-miR-4323, hsa-miR-548am-5p, hsa-miR-1343-5p, hsa-miR-6743-5p, hsa-miR-6880-5p, hsa-miR-5087, hsa-miR-544a, hsa-miR-4771, hsa-miR-23b-3p, hsa-miR-5196-3p, hsa-miR-7157-3p,
hsa-miR-4640-3p, hsa-miR-6858-3p, hsa-miR-1908-5p, hsa-miR-5680, hsa-miR-6124, hsa-miR-548x-3p, hsa-miR-4430, hsa-miR-4307, hsa-miR-548c-5p, hsa-miR-4510, hsa-miR-3665, hsa-miR-665, hsa-miR-142-5p, hsa-miR-1291, hsa-miR-6081, hsa-miR-548h-5p, hsa-miR-6761-5p, hsa-miR-3934-3p, hsa-miR-1538, hsa-miR-5011-5p, hsa-miR-766-3p, hsa-miR-3976, hsa-miR-6847-3p, hsa-miR-3123, hsa-miR-4659a-3p,
hsa-miR-8485, hsa-miR-330-5p, hsa-miR-4500, hsa-miR-548aw, hsa-miR-645, hsa-miR-501-5p, hsa-miR-4717-5p, hsa-miR-4693-3p, hsa-miR-1296-5p, hsa-miR-939-3p, hsa-miR-7843-3p, hsa-miR-4454, hsa-miR-4314, hsa-miR-106a-5p, hsa-miR-548h-3p, hsa-miR-2682-5p, hsa-miR-3152-3p, hsa-miR-3945, hsa-miR-3941, hsa-miR-1200, hsa-miR-6778-3p, hsa-miR-6134, hsa-miR-1260b, hsa-miR-6890-3p, hsa-miR-3163,
hsa-miR-633, hsa-miR-3174, hsa-let-7f-2-3p, hsa-miR-6891-3p, hsa-miR-100-5p, hsa-miR-511-3p, hsa-miR-4775, hsa-miR-3612, hsa-miR-5586-3p, hsa-miR-3689c, hsa-miR-296-3p, hsa-miR-544b, hsa-miR-548d-3p, hsa-miR-548ae-5p, hsa-miR-1304-5p, hsa-miR-92b-3p, hsa-miR-6514-3p, hsa-miR-4733-3p, hsa-miR-1262, hsa-miR-6785-5p, hsa-miR-548k, hsa-miR-6747-3p, hsa-miR-7114-3p, hsa-miR-548aj-5p, hsa-miR-518a-5p,
hsa-miR-6870-3p, hsa-miR-3652, hsa-miR-6787-5p, hsa-miR-6129, hsa-miR-1184, hsa-miR-548as-5p, hsa-miR-570-3p, hsa-miR-202-3p, hsa-miR-4659b-3p, hsa-miR-4492, hsa-miR-4325, hsa-miR-3913-5p, hsa-miR-3919, hsa-miR-7153-3p, hsa-miR-23a-3p, hsa-miR-4755-3p, hsa-miR-4478, hsa-miR-6499-3p, hsa-miR-9500, hsa-miR-340-5p, hsa-miR-938, hsa-miR-6893-5p, hsa-miR-186-5p, hsa-miR-4423-3p, hsa-miR-411-5p,
hsa-miR-3189-3p, hsa-miR-6828-3p, hsa-miR-6895-5p, hsa-miR-133a-3p, hsa-miR-127-5p, hsa-miR-124-3p, hsa-miR-4666b, hsa-miR-3191-5p, hsa-miR-371a-5p
